tiotropium bromide
Homo sapiens, DrugCentral

Targets (5):
- CHRM1 (cholinergic receptor muscarinic 1): pKi 11; gpcr
- CHRM2 (cholinergic receptor muscarinic 2): pKi 11; gpcr
- CHRM3 (cholinergic receptor muscarinic 3): antagonist; mechanism of action; pKi 11.1; gpcr
- CHRM4 (cholinergic receptor muscarinic 4): pKi 11; gpcr
- CHRM5 (cholinergic receptor muscarinic 5): pKi 11; gpcr
